Organism: Homo sapiens
Source: Human Phenotype Ontology gene annotations

Genes with this phenotype in their diseases (2):
- PEX6 (peroxisomal biogenesis factor 6): Heimler syndrome 2 (OMIM:616617, 4/4)
- PEX1 (peroxisomal biogenesis factor 1): Heimler syndrome 1 (OMIM:234580, 7/14)

Phenotype: Beau's lines
A nail dystrophy that is preseents as grooved lines that run from side to side on the fingernail or the toenail that may look like indentations or ridges on the nail plate. They are caused by temporary disruption in the growth of proximal nail matrix. Trauma is usually the initiating factor such as infections, severe medical illnesses, major surgery/anesthesia, medication side effects, and autoimmune disease.
Identifier: HP:0041093
Synonyms: Beau lines; Ladder nail; Ladder nail sign
Parent terms: is a Abnormal nail surface
